Organism: Candida albicans SC5314
Source: Gene Ontology annotations
Aspect: biological process
Evidence codes: IBA biological aspect of ancestor

Genes annotated directly (1):
- DFR1: involved in, IBA

GO term: dihydrofolate metabolic process
The chemical reactions and pathways involving dihydrofolate, the dihydroxylated derivative of folate.
Identifier: GO:0046452
Synonyms: dihydrofolate metabolism
Parent terms: is a folic acid-containing compound metabolic process; is a dicarboxylic acid metabolic process
